Organism: Mus musculus
Source: UniBind robust binding sites (part 5 of 7)
Method: ChIP-seq peaks with a well-placed motif match, within 1000 bases of a transcription start site; from most of the collection's experiments

Genes with a site, most supported first, continued:
Ficd, Gm42913, 2210016L21Rik, Sppl3, Cabp1, Rnf10, Dynll1, ENSMUSG00000086368, Pxn, Med13l, ENSMUSG00000106825, Tpcn1, Rph3a, Hectd4, Gm42917, Naa25, Tmem116, Mir7031, Anapc5, Orai1, ENSMUSG00000106555, 4932422M17Rik, Bcl7a, ENSMUSG00000087336, Clip1,
Gm43797, Denr, Hip1r, Cdk2ap1, Ncor2, ENSMUSG00000104932, Tmem248, Gm6598, Mettl27, Bud23, Dnajc30, Ccl24, Styxl1, Mdh2, Prkrip1, Gm5050, Gm38082, ENSMUSG00000106190, Slc12a9, Nyap1, Mepce, Zcwpw1, Pilrb2, Azgp1, Cops6,
Zfp157, Chst12, Amz1, Zfp853, Cdk8, ENSMUSG00000104845, Ubl3, Hmgb1, ENSMUSG00000107271, Gm20488, Casd1, Pon3, Asns, Glcci1, Gpr85, Smim30, 1110019D14Rik, D830026I12Rik, Gm42852, Iqub, Hilpda, Ccdc136, ENSMUSG00000092956, Exoc4, Gm1401,
Lrguk, Cald1, Gm13862, Tmem140, Cnot4, Gm7492, Tbxas1, Rab19, 8030453O22Rik, Clec5a, Trbv24, Ephb6, Casp2, Tcaf1, Rny1, ENSMUSG00000092928, ENSMUSG00000093085, Zfp467, Sspo, Zfp862-ps, Gimap9, Aoc1, Igf2bp3, Fam221a, Gsdme,
Rps8-ps3, Hoxa1, Hotairm1, ENSMUSG00000098537, ENSMUSG00000099068, ENSMUSG00000099248, Jazf1, Scrn1, Znrf2, Lancl2, Tnip3, Gm42889, Gm23346, Gm43906, Thnsl2, Mrpl35, Atoh8, Retsat, Elmod3, Gm17034, Vax2os, ENSMUSG00000098591, Anxa4, Nfu1, Hmces,
Gm26636, Gata2, ENSMUSG00000093052, Mrps25, Prickle2, Mitf, Rybp, Itpr1, Gm26982, Ghrl, Gm44033, Gm44154, Rassf4, Wnk1, Ninj2, Il17ra, Hdhd5, Gm44260, ENSMUSG00000108096, Gm16556, Clec4a1, Clec4a3, Clec4a2, Tpi1, Ptms,
Chd4, Mir7045, Tapbpl, Akap3, Gm43635, ENSMUSG00000056771, Fkbp4, Gm10069, Pzp2, BC035044, Gm44000, Clec2d, Clec12a, Clec7a, Klrd1, Klra5, Gm44182, Magohb, Gm44958, Gm43982, Gm17089, Lrp6, St8sia1, Rassf8, ENSMUSG00000085658,
Gm43931, Med21, ENSMUSG00000063171, ENSMUSG00000085355, Syt5, Isoc2b, Zfp580, Zfp583, Gm16306, Smim17, Zfp418, ENSMUSG00000109594, Selenow, Sae1, Slc1a5, Ptgir, Pnma8c, Hif3a, Pglyrp1, Irf2bp1, Dmwd, Dmpk, Gipr, ENSMUSG00000089636, Fosb,
Polr1g, Gm45167, Ppp1r37, Pvr, ENSMUSG00000090075, Zfp114, Zfp108, Tescl, Pinlyp, Gm4598, Tmsb10b, Atp1a3, Erf, 4732471J01Rik, Lipe, Tgfb1, Hnrnpul1, ENSMUSG00000108592, Dll3, Ggn, Zfp82, Tbcb, Polr2i, Zbtb32, Gm29439,
Cd22, ENSMUSG00000086184, ENSMUSG00000108333, Lrp3, Ankrd27, Siglece, Ctu1, ENSMUSG00000108783, 2310002F09Rik, Slc6a21, Lin7b, ENSMUSG00000003271, ENSMUSG00000109602, ENSMUSG00000110060, Gm45737, Uevld, Gm14377, Mrgpra6, Mrgpra9, Htatip2, Gm44616, Peg12, Gm27252, Tjp1, Chsy1,
1700011C11Rik, Slco3a1, Aen, Abhd2, ENSMUSG00000108387, Idh2, Prc1, Cpeb1, ENSMUSG00000030636, Mex3b, Gm39043, Mesd, Gm49493, ENSMUSG00000109341, Tmem135, Eed, E230029C05Rik, Aamdc, Pak1, Myo7a, Gdpd5, ENSMUSG00000053360, Arhgef17, Stard10, ENSMUSG00000110301,
Folr1, Pgap2, Nup98, Trim21, Trim30c, Trim3, Gm22504, Dennd5a, Swap70, ENSMUSG00000099803, B430319F04Rik, Parva, Tead1, Far1, Cyp2r1, Gm45017, 1110004F10Rik, ENSMUSG00000087621, Xylt1, Gm23229, Eef2k, Lcmt1, Il21r, Spns1, Il27,
Mapk3, ENSMUSG00000064429, Spn, ENSMUSG00000108760, Bckdk, Rgs10, Gm44674, Gm4275, Zranb1, Dhx32, Fank1, 9430038I01Rik, Inpp5a, Mir202, ENSMUSG00000085354, Mir7686, Paox, Sigirr, Taldo1, Slc25a22, Cracr2b, Tspan4, Ap2a2, Cd81, R74862,
Slc67a1, Tnfrsf22, Tpcn2, Gm16180, Gm44776, Shcbp1, ENSMUSG00000109291, 3930402G23Rik, ENSMUSG00000085573, ENSMUSG00000088641, Atp11a, ENSMUSG00000091443, Grtp1, ENSMUSG00000099338, Slc9d1, Dcun1d2, ENSMUSG00000107742, Plat, Ank1, Gm45267, ENSMUSG00000083588, Gm38414, ENSMUSG00000085672, Lrp2bp, Ankrd37,
Hand2os1, Mfap3l, ENSMUSG00000109930, Nek1, Tll1, Klhl2, Nat2, ENSMUSG00000087266, Csgalnact1, ENSMUSG00000110514, Pbx4, Gm25906, Armc6, Sugp2, Mpv17l2, Nr2f6, Mrpl34, Ano8, Gtpbp3, Ccdc194, Mir6769b, Hmox1, Zfp827, Smad1, Inpp4b,
Il15, Scoc, Prkaca, Misp3, Mir1199, Cacna1a, Gm50464, Calr, ENSMUSG00000087685, Gcdh, Rtbdn, Prdx2, Thsd8, ENSMUSG00000118643, ENSMUSG00000110386, ENSMUSG00000062704, Rbl2, Aktip, Lpcat2, Mt1, Gm45767, Adgrg3, 4930513N10Rik, Cklf, Dync1li2,
Phaf1, Slc9a5, Atp6v0d1, Dus2, Ddx28, Smpd3, Zfp821, Atxn1l, St3gal2, Glg1, Wdr59, 4933408N05Rik, ENSMUSG00000090217, Gcsh, Osgin1, Klhl36, Fbxo31, Gm37497, Fanca, Gm38092, 4732419C18Rik, Gm45866, Nup133, Gm45890, Abcb10,
ENSMUSG00000090118, Gm16237, Gm10722, Gm11168, Gm10719, Gm10717, Mir101c, Alkbh8, Kbtbd3, Aasdhppt, Yap1, Gm45494, Cfap300, Maml2, Phxr4, Slc36a4, Fat3, Mrpl4, Mir1900, Gm47079, Ilf3, Ldlr, ENSMUSG00000097155, Ccdc159, Tmem205,
Swsap1, Pigyl, Matcap2, Bbs9, Eepd1, Zbtb44, Gm37474, 4930581F22Rik, Slc37a2, Gm48081, Nrgn, Siae, Spa17, ENSMUSG00000097205, Gm48710, ENSMUSG00000111167, 4930546K05Rik, Grik4, Oaf, Nlrx1, Tmem25, Gm48702, Kmt2a, ENSMUSG00000110773, Cd3e,
Gm48720, Mir7086, Il10ra, Sidt2, Gm47197, Drd2, Ttc12, Alg9, Layn, Btg4, 4930550C14Rik, Acat1, Rab39a, Gm48292, Dnaja4, Psma4, AY074887, Ube2q2, Tmem266, ENSMUSG00000097111, Imp3, Gm17231, ENSMUSG00000097604, Pml, Neo1,
Hexa, Myo9a, Senp8, Uaca, ENSMUSG00000111147, ENSMUSG00000111180, Paqr5, Cln6, Pias1, Map2k1, Igdcc3, ENSMUSG00000095892, Clpx, Herc1, Sltm, Tex9, Rfx7, 4930509E16Rik, ENSMUSG00000096559, Gm37710, Rab27a, Myo5a, ENSMUSG00000109032, Tmod3, Ddx43,
ENSMUSG00000090724, Cgas, Filip1, Ube3d, Cep162, Snx14, Gm47409, Gm47410, Morf4l1, Plscr4, Nmnat3, Faim, Slc35g2, Gm7364, Amotl2, Wdr82, Tlr9, Abhd14b, Ifrd2, Gm16343, Mon1a, 4921523L03Rik, Rnf123, 4930447F24Rik, Dag1,
Nicn1, Ndufaf3, ENSMUSG00000092915, ENSMUSG00000103103, Mir191, P4htm, Nckipsd, Mir8107, Ccdc12, Prss43, Ltf, Mlh1, Epm2aip1, 4930545L08Rik, 4930520O04Rik, Dync1li1, Cmtm7, Osbpl10, ENSMUSG00000098127, Gm48007, Gm31410, Eomes, Gm2415, ENSMUSG00000111498, Rpl14,
Sec22c, Ss18l2, Klhl40, Gm47108, Ccdc13, Gm47111, Gm26797, Gm47128, Ccr1, Ccdc22, Gm36995, Suv39h1, Gm6787, Wdr13, Ebp, Ftsj1, B630019K06Rik, Xk, Rpgr, Mid1ip1, Gm14493, 5730405O15Rik, Ddx3x, Cask, Araf,
Zfp300, Lamp2, Gm37564, Bcorl1, Aifm1, Enox2, Mbnl3, Phf6, Plac1, Pabir2, Mospd1, Ints6l, Arhgef6, F9, Mecp2, Flna, Emd, Fam50a, Lage3, ENSMUSG00000048709, Dxz4, Tasl, Pdk3, ENSMUSG00000081796, Amer1,
Zc4h2, Stard8, Igbp1, Foxo4, 5530601H04Rik, Atrx, Nap1l3, Diaph2, Zmat1, Rbm41, Ammecr1, Maged2, Fam120c, A230072E10Rik, Huwe1, Hsd17b10, Rragb, Gm15201, Txlng, Syap1, Ctps2, Bmx, Arhgap6, Mid1, Sntg1,
Adhfe1, Tram1, Rdh10, Gm38342, B3gat2, Phf3, Dst, Plekhb2, Gm33533, Cnga3, Gm43213, 4930594C11Rik, ENSMUSG00000089767, Aff3, Npas2, Snord89, Il1r2, Gm16894, ENSMUSG00000094497, ENSMUSG00000099576, Gm37536, Slc40a1, Gm28151, Gm17767, Rftn2,
ENSMUSG00000097649, ENSMUSG00000089822, Tmem237, ENSMUSG00000097573, Nbeal1, Icos, ENSMUSG00000102140, Gm29114, Fn1, Apol7d, Mreg, Cnot9, Usp37, Cyp27a1, Asic4, Obsl1, Inha, Pid1, ENSMUSG00000094834, Gpr55, Nmur1, Chrnd, Chrng, Gigyf2, Usp40,
Gm38130, Gbx2, LOC102637806, Gm38277, Twist2, Gpc1, Stk25, Gm53038, Macir, B230216N24Rik, Rnf152, Gm17634, Gm7160, Mir3473f, Kdsr, Serpinb10, Tmem163, Map3k19, Rab3gap1, Gm37084, Dyrk3, ENSMUSG00000099959, Rab7b, Nucks1, Gm15849,
Mir6903, Gm1627, Platr1, Mgat4e, Gpr37l1, Rnpep, ENSMUSG00000054412, Lad1, Kif21b, Gm15850, Gm37552, Gm26979, Ptprc, Gm37101, Nek7, Gm37423, Pla2g4a, Rnf2, 1700025G04Rik, Colgalt2, Gm28960, Shcbp1l, A830008E24Rik, 4930532M18Rik, 4930452N14Rik,
Lhx4, Abl2, Gm28694, Gm37731, Gm37529, 2810442N19Rik, Gm16587, Atp1b1, Gm32569, Mpzl1, Gm18407, Uck2, ENSMUSG00000102909, Hsd17b7, 3110045C21Rik, Fcrlb, ENSMUSG00000089838, Fcgr4, Pcp4l1, Gm37450, Gm37010, Kcnj10, Ackr1, Or6k2, Opn3,
Chml, ENSMUSG00000103367, Gm37519, Zbtb18, Desi2, ENSMUSG00000103636, Mixl1, ENSMUSG00000085563, Gm36961, ENSMUSG00000102276, Capn2, Gm37223, Mtarc2, Gm37168, Traf5, Gm26879, Rcor3, ENSMUSG00000094131, Lamb3, Plxna2, A330023F24Rik, Gm16897, ENSMUSG00000099208, Gm22739, Ust,
Stxbp5, ENSMUSG00000112146, Aig1, Gm48483, Gm48546, Ifngr1, Pde7b, Myb, Gm33619, Gm10825, Taar4, Enpp1, L3mbtl3, Mtcl3, ENSMUSG00000056316, Hey2, Zup1, ENSMUSG00000046463, Traf3ip2os1, Gm48671, Bend3, Prdm1, Gm35154, Gm48065, Prep,
D030045P18Rik, ENSMUSG00000112212, Dcbld1, Nus1, Gm36229, Asf1a, Msl3l2, Pkib, Smpdl3a, Micu1, Macroh2a2, ENSMUSG00000088674, Rtkn2, Arid5b, Cisd1, Susd2, Derl3, Gm5134, Dip2a, ENSMUSG00000085468, Krtap12-21, Aire, Dnmt3l, Gatd3a, ENSMUSG00000065691,
ENSMUSG00000089533, Plpp2, Hcn2, Prss57, Prtn3, ENSMUSG00000095615, Polr2e, Gpx4, Cbarp, Atp5f1d, Cirbp, Adamtsl5, Mex3d, Izumo4, Tmprss9, Pias4, Mrpl54, Tjp3, Tektip1, Nfic, Gm16105, Ncln, Gm47697, Nfyb, Nuak1,
Gm47962, ENSMUSG00000111487, Cry1, Abtb3, ENSMUSG00000112479, ENSMUSG00000112326, Gm19989, Bltp3b, Anks1b, Gm47591, Gm32468, Lta4h, Gm48126, Vezt, Gm49628, Plxnc1, Socs2, 5730420D15Rik, Gm47667, ENSMUSG00000112289, ENSMUSG00000094523, Poc1b, ENSMUSG00000090665, Kitl, Gm19233,
Gm15666, Rpl6l, ENSMUSG00000088553, ENSMUSG00000111968, Nap1l1, Ptprb, ENSMUSG00000112458, Gm4065, Dyrk2, Gm38289, Gm4478, Gns, ENSMUSG00000112539, Xpot, Srgap1, Rxylt1, Ppm1h, Mir8104, Avil, Tsfm, ENSMUSG00000098057, Stac3, Nab2, Hsd17b6, Gls2,
Erbb3, Ikzf4, Tmt1b, ENSMUSG00000084211, ENSMUSG00000084310, Tcn2, Lif, Nefh, Kremen1, Abca13, ENSMUSG00000073145, Cep68, Slc1a4, Gm12057, Fam161a, Xpo1, Pus10, Pex13, ENSMUSG00000086439, Eml6, Stc2, Nsg2, Sh3pxd2b, ENSMUSG00000080749, Ebf1,
Gm37695, Or2v1, Flt4, ENSMUSG00000080487, Rnf130, Mgat4b, ENSMUSG00000082545, Rufy1, Msantd5l, Clk4, Col23a1, Ube2b, Gm12204, ENSMUSG00000086395, Gm11188, Shroom1, Gm74490, Il4, Slc22a4, Pdlim4, Csf2, Fnip1, ENSMUSG00000086039, Hint1, Mup-ps22,
Irgm2, Zfp692, Trim58, Mprip, 1700007J10Rik, Rasd1, Gm45605, ENSMUSG00000082032, B9d1, ENSMUSG00000060808, Epn2, Prpsap2, Gm12273, ENSMUSG00000083212, Adora2b, Gm27194, Zfp286, Fbxw10, Hs3st3b1, Gm12305, Ntn1, Tmem107, Vamp2, Hes7, Sat2,
Senp3, Tnfsf13os, ENSMUSG00000084251, Cldn7, Asgr2, Bcl6b, Gm21988, Rnasek, Pelp1, Pld2, ENSMUSG00000072768, 4930544D05Rik, Gm12319, ENSMUSG00000076232, ENSMUSG00000082983, Rabep1, Nlrp1c-ps, Spns2, Shpk, Dph1, Mir22hg, Tlcd2, Slc43a2, Liat1, Timm22,
Tmigd1, Coro6, Trp53i13, Pipox, Phf12, Eral1, Mir7653, Spag5, Aldoc, Tmem97, Ksr1, ENSMUSG00000055072, Rab11fip4os2, Rhbdl3, Slfn14, AA465934, ENSMUSG00000084666, Dusp14, Chct1, Ppm1d, ENSMUSG00000088184, ENSMUSG00000098943, ENSMUSG00000105025, Mir142b, Mir142,
Scpep1, ENSMUSG00000099107, ENSMUSG00000099133, ENSMUSG00000078706, Hoxb4, Copz2, Mir152, Scrn2, Tbx21, Gm11592, Npepps, Mllt6, ENSMUSG00000093013, Plxdc1, Cacnb1, Gm11629, Fbxl20, Psmd3, ENSMUSG00000085955, Gm12359, Casc3, Top2a, Igfbp4, Gm20394, P3h4,
Klhl10, Dhx58, Kcnh4, Gm11615, Vat1, LOC666331, ENSMUSG00000064702, ENSMUSG00000065251, Arl4d, Asb16, Grn, Gjc1, Hexim1, Sppl2c, Gm11659, ENSMUSG00000082706, Tlk2, ENSMUSG00000099681, Cd79b, Kpna2, Gm11722, Helz, ENSMUSG00000059706, Gm11683, Abca8b,
Cpsf4l, Ttyh2, Dnai2, Kif19a, Gprc5c, Cd300c, Cd300ld, Cd300e, Grin2c, Tmem94, Foxj1, Prpsap1, Rhbdf2, Prcd, Mgat5b, Birc5, Socs3, Gm11738, ENSMUSG00000088119, Timp2, C1qtnf1, Gm11766, ENSMUSG00000043993, ENSMUSG00000093264, Notum,
Tbcd, Gm12589, Ubxn2a, Matn3, 1700022H16Rik, Msgn1, Mycn, Rpl21-ps2, Nbas, Trib2, ENSMUSG00000097580, Gm48398, 1700030C10Rik, Gm25821, ENSMUSG00000057160, Mboat2, 2900060N12Rik, Gm47713, Tmem18, Gm25408, Gm29541, Slc26a4, Polr1f, 9130015A21Rik, Bzw2,
Crppa, ENSMUSG00000091007, Agmo, Stxbp6, Ap4s1, Arhgap5, Npas3, Egln3, Sptssa, ENSMUSG00000113467, Ralgapa1, ENSMUSG00000046747, ENSMUSG00000092949, Mbip, Foxa1, Clec14a, Gm24233, Gm31447, Lrr1, L2hgdh, Dmac2l, Gm48695, F730035M05Rik, Trim9, ENSMUSG00000112945,
ENSMUSG00000112950, Psma3, Mthfd1, Gm47525, Ppp1r36, Max, Pals1, Gm5654, Gm30025, Acot6, Mlh3, Ttll5, Erg28, 4732487G21Rik, Gm48101, Esrrb, ENSMUSG00000091942, Gstz1, Pomt2, Gm26512, Dio2, Gm47439, Gm40893, Spata7, Gm26839,
Gm47196, Gm10432, Gm48585, Gpr68, Atxn3, Gm25203, ENSMUSG00000090185, Asb2, Otub2, Ifi27, Ppp4r4, Serpina3f, Gm24334, Gm47650, Tcl1b1, Gm16084, Degs2, Gm27528, Dync1h1, Gm35558, Ppp1r13b, Gm47474, Nudt14, Mta1, Ighv9-1,
Ighv9-2, ENSMUSG00000102301, ENSMUSG00000102524, ENSMUSG00000105438, ENSMUSG00000095200, ENSMUSG00000094694, ENSMUSG00000102502, ENSMUSG00000102888, Ighv1-12, ENSMUSG00000102991, Ighv1-42, Ighv1-56, Ighv1-62-2, Ighv1-62-3, ENSMUSG00000106077, ENSMUSG00000106420, Ighv1-71, ENSMUSG00000096074, Ighv1-74, Ighv1-78, ENSMUSG00000094689, ENSMUSG00000105757, Vipr2, Gm48079, Gm5441,
Gm18955, 2810429I04Rik, ENSMUSG00000113259, ENSMUSG00000114091, Calm4, Calm5, Akr1c12, Klf6, Gm47514, Idi1, Gm48574, Actn2, Edaradd, Gm30239, Gpr137b-ps, Gpr137b, Arid4b, ENSMUSG00000082396, ENSMUSG00000105014, H1f5, H3c11, H4c18, ENSMUSG00000106440, Gm11333, H3c8,
ENSMUSG00000088030, H4c2, ENSMUSG00000075029, H4c1, Carmil1, ENSMUSG00000113216, 2610307P16Rik, Foxf2, 1700018A04Rik, ENSMUSG00000098266, Gm17083, Slc22a23, Eci2, ENSMUSG00000114828, Bloc1s5, Gm47400, Mir5124a, Gm48192, Elovl2, Phactr1, 5033430I15Rik, Gm47523, Card19, Susd3, Gm25394,
S1pr3, Gadd45g, Arl10, Gprin1, Sncb, Mxd3, Macroh2a1, Cxcl14, Gkap1, ENSMUSG00000021557, Gas1, ENSMUSG00000096212, ENSMUSG00000113626, Gm49359, Zfp934, Zfp1008, ENSMUSG00000095020, Gm48812, Habp4, Ctsl, Zfp712, ENSMUSG00000114516, Zfp458, Zfp729b, ENSMUSG00000044081,
Zfp65, Krabd5, 4930525G20Rik, Ube2ql1, Cep72, Adgrv1, ENSMUSG00000050334, Edil3, Vcan, Spz1, Cmya5, Lhfpl2, Gm48138, Gm807, Gm47851, Gm25631, Rnf180, ENSMUSG00000114422, Dimt1, Gm31452, Gapt, Plk2, Setd9-ps, Map3k1, Gm15322,
Gm48876, Pelo, Gm10734, Gm18945, Fgf10, Gm3164, Gm3248, Gm3667, Gm48857, Thrb, Gm2237, Rtraf, Gm48395, Dnajc9, Camk2g, Gm30108, Gm23502, ENSMUSG00000114288, Zcchc24, Slmap, Nt5dc2, Nisch, Sema3g, ENSMUSG00000057606, Arhgap22,
Gm49024, ENSMUSG00000115275, Gm15222, Gm48949, Gm10371, Gm49132, Gm49004, Ttc5, Pip4p1, Gm16617, Tmem253, Zfp219, Gm49086, Or10g1, Trdv2-2, Gm43647, Gm43434, Irf9, Rec8, Mdp1, Gzmc, Zmym2, ENSMUSG00000090881, ENSMUSG00000101797, Tnfrsf19,
4930556J02Rik, Gm37820, Fdft1, Gm48449, ENSMUSG00000093744, R3hcc1, Egr3, Slc39a14, Hr, Sucla2, Lrch1, Gm49200, Gm48968, Gm49001, Gm49009, Wbp4, Gm9748, Lmo7, ENSMUSG00000053821, Gm34589, Gm34643, Scel, Slain1, ENSMUSG00000093192, 4930432J09Rik,
Gm49010, Gpr180, Sox21, Sox21os1, Gm49768, Gpr18, Gpr183, Oxct1, ENSMUSG00000087221, Gm49095, Spef2, Tars1, Ctnnd2, Sdc2, Cpq, 9430069I07Rik, Cox6c, Gm35019, ENSMUSG00000115547, Fzd6, ENSMUSG00000097875, Gm16291, ENSMUSG00000115230, ENSMUSG00000097232, Emc2,
Gm10373, Deptor, Gm9920, Tbc1d31, Gm22488, Gm36677, ENSMUSG00000099295, Hhla1, Dnaaf11, Ptp4a3, Them6, Eef1d, Pycr3, Smpd5, Scx, Catsperq, Kctd17, Lgals2, ENSMUSG00000097085, Maff, Kdelr3, Cbx7, Tnfrsf13c, Ndufa6, Gm49539,
Gramd4, Gm22818, Brd1, ENSMUSG00000093394, Mapk11, Cimap1b, Mapk8ip2, Arsa, Rabl2, Abcd2, Slc2a13, Gm49172, ENSMUSG00000095638, Rapgef3os1, Ccdc184, Gm29331, Fkbp11, Wnt1, Kmt2d, Tuba1b, C1ql4, Dnajc22, Gm49478, Fmnl3, Gm49474,
Gm16031, Gm49499, Gm49501, ENSMUSG00000088286, Hoxc12, Hoxc10, Hnrnpa1, Nfe2, Gtsf1, Pde1b, ENSMUSG00000115819, Crebbp, Cdip1, Ciita, Rmi2, Gm49960, ENSMUSG00000093897, 4930509G22Rik, Shisa9, Cep20, Abcc1, Gm49528, Fgd4, Ccdc116, Ydjc,
ENSMUSG00000096434, Hic2, Gm49573, Ccdc74a, ENSMUSG00000087556, Septin5, Gm49601, Cldn5, B3gnt5, Abcc5, Ap2m1, Fam131a, Ehhadh, Igf2bp2, 9230117E06Rik, Rtp4, Gm31814, AU015336, Il1rap, Gm32312, Gm1968, Xxylt1, Gm46560, ENSMUSG00000116793, Dlg1,
Gm15729, Bex6, Cd86, Iqcb1, Gm9968, Drd3, Ccdc191, Qtrt2, Zdhhc23, Usf3, Mir3081, Abhd10, Cd96, Dppa2, ENSMUSG00000022639, Alcam, Mir5118, Adgrg7, Nit2, ENSMUSG00000097876, St3gal6, Gm9061, Hspa13, Gm30726, Usp25,
Eva1c, Gm15965, Olig1, Gm7856, Sim2, ENSMUSG00000116822, Ets2, Hmgn1, Get1, Tiam2, Gm41517, Rnaset2a, Gm49673, Pde10a, Gpr31b, ENSMUSG00000116655, Dll1, 4933401D09Rik, Zfp960, 6330415G19Rik, Bicdl2, Hcfc1r1, Thoc6, Paqr4, Flywch1,
Gm16275, Flywch2, Prss30, Gm50022, Jpt2, Clcn7, Ube2i, Chtf18, Rpusd1, Mcrip2, Wfikkn1, Decr2, Pacsin1, Brpf3, Gm49864, Cdkn1a, Pim1, Gm50017, Gm50019, Glo1, U2af1, Pram1, Zbtb22, Tap1, Psmb9,
H2-Ob, Notch4, Pbx2, Ehmt2, Neu1, Msh5, Ly6g6d, Abhd16a, Tnf, Mir6975, ENSMUSG00000093516, Ppp1r18, H2-T10, ENSMUSG00000092277, ENSMUSG00000092317, Gabbr1, Or5v1, 9130008F23Rik, Adgrf1, Enpp4, Clic5, Aars2, Gm25008, Lrrc73, Ptk7,
Tbcc, Ubr2, Frs3, Gm21981, Trem4, Treml4, Trem2, Plcl2, ENSMUSG00000103753, Efhb, Stap2, Lonp1, Gm49887, Crb3, ENSMUSG00000117229, Ndufv2, Zbtb14, Lclat1, Gm31645, Ltbp1, Crim1, ENSMUSG00000117648, Galm, Map4k3, ENSMUSG00000054957,
Gm19689, Cox7a2l, Kcng3, Haao, Gm19696, ENSMUSG00000096415, Plekhh2, Gm18832, Gm15978, ENSMUSG00000117486, Gm4832, Ston1, Cul2, ENSMUSG00000117395, Zeb1, ENSMUSG00000063087, ENSMUSG00000103138, Gm18763, Cetn1, ENSMUSG00000092816, Mir1901, Ankrd29, Lama3, ENSMUSG00000117573, Cabyr,
Osbpl1a, Gm29992, ENSMUSG00000091561, Bin1, Camk4, ENSMUSG00000097710, Cdc23, Kdm3b, Hspa9, Ecscr, Nrg2, Tmco6, Ndufa2, Ik, Pcdhac2, Pcdhb1, Pcdhga2, Pcdhgb2, Pcdhgb5, Ndfip1, Arhgap26, Trim36, ENSMUSG00000103616, Arl14epl, 1700065O20Rik,
Hsd17b4, Cd63-ps, Snx2, Gm33732, Zfp608, Gm4221, Gramd2b, Arsi, Afap1l1, Htr4, 2700046A07Rik, Sec11c, Cidea, B430212C06Rik, Psmg2, Cep76, Poli, Gm32548, Gm23119, ENSMUSG00000076229, ENSMUSG00000117754, 9030625G05Rik, Smad7, Slc14a1, Naa12,
Txnl4a, Hsbp1l1, Gm50424, Rpl21-ps8, Gm30889, Tshz1, Cyb5a, ENSMUSG00000089744, Cd226, Tmx3, Gal, Gm50327, Acy3, Gstp1, Gstp3, Rad9a, Gm30082, Clcf1, ENSMUSG00000117873, ENSMUSG00000117718, Rhod, Actn3, Mrpl11, Gm54420, B4gat1,
Gm50388, Cd248, 4930481A15Rik, Fosl1, ENSMUSG00000117966, Snx32, Kcnk7, ENSMUSG00000098462, ENSMUSG00000098865, Tm7sf2, Batf2, Gm50343, Rab3il1, Fads2, ENSMUSG00000118330, Syt7, Ms4a19, Ms4a3, Oosp1, Or10q3, Tle4, Cep78, C130060C02Rik, Gm50277, C730002L08Rik,
Mir1192, Apba1, Pip5k1b, ENSMUSG00000117979, Gm50373, Il33, Lipn, Ch25h, Gm26902, Pank1, Hectd2, Gm25268, Gm38345, Gm27042, Arhgap19, Golga7b, ENSMUSG00000092250, ENSMUSG00000118236, Gbf1, Cuedc2, Slc68a1, Sufu, Trim8, ENSMUSG00000118369, Gfra1,
Shtn1, Sfxn4, Mplkipl1, Gm4242, Gm23691, ENSMUSG00000087485, Gm38386, Gata3, ENSMUSG00000102196, Gm37730, Trdmt1, A930004D18Rik, 4930426L09Rik, Pip4k2a, Armc3, 4930447M23Rik, Gm38383, Sapcd2, Tmem141, Fcna, Camsap1, Snora17, ENSMUSG00000082951, AA645442, Brd3os,
Fcnb, Ralgds, Tsc1, Dolpp1, Cstad, Ass1, Exosc2, Aif1l, Prrc2b, Lcn2, St6galnac4, Dab2ip, 9030204H09Rik, Lhx2, Ppp6c, Gm13470, Epc2, ENSMUSG00000085357, Mmadhc, Gm13483, Tnfaip6, Rif1, Arl5a, A430018G15Rik, Gm13531,
Pkp4, Ccdc148, Ly75, Gca, Scn1a, ENSMUSG00000085386, Stk39, Fastkd1, Dlx1as, ENSMUSG00000085439, Cdca7, 6430710C18Rik, Nfe2l2, E030042O20Rik, Fkbp7, Gm52948, Slc43a3, Or4c123, Or4c3, Agbl2, Ptpmt1, ENSMUSG00000091037, Cry2, Gm13905, Gm13872,
Apip, Pdhx, Gm10799, Elp4, Immp1l, Platr8, Or4k51, Slc12a6, ENSMUSG00000096764, Katnbl1, Rasgrp1, Thbs1, Pak6, Ccdc9b, Disp2, Ccdc32, Rpusd2, Gchfr, Gm25857, Zfp106, Mapda, Lcmt2, Map1a, Ppip5k1, Ell3,
Duox2, Shf, Gm14086, Slc24a5, Dut, Hdc, Stard7, ENSMUSG00000103957, Gm52974, Mrps5, Bub1, Zc3h8, Gm56350, Nop56, Ptpra, Dnaaf9, Adissp, ENSMUSG00000087405, Smox, Lamr1-ps1, Prnp, Prn, Slc23a2, Gm14051, Crls1,
Gm14104, Lrrn4, Gm14210, Ndufaf5, Esf1, Kif16bos, Snord17, Foxa2, Nxt1, Gm14128, Abhd12, Ninl, Nanp, Rspo4os, Angpt4, Srxn1, Tbc1d20, Id1, Cox4i2, ENSMUSG00000083732, Trp53inp2, Ncoa6, Acss2, Cpne1, Rbm12,
Gm28036, Epb41l1, 4930405A21Rik, Ndrg3, Src, Gm20412, Gm826, Gm11454, Pkig, Kcnk15, Gm11455, Sdc4, Zfp663, Gm14267, ENSMUSG00000088063, Snai1, ENSMUSG00000087648, Atp9a, Tfap2c, Gnasas1, ENSMUSG00000098342, ENSMUSG00000098535, Ppp1r3d, Fam217b, Zbtb46,
Gm16685, Gm17806, Myef2l, Sirpd, Gm37979, Cpa3, Gm29137, Gm37136, Fndc3b, Ccdc39, Exosc9, Ccna2, Gm43488, ENSMUSG00000106441, Gm7815, ENSMUSG00000102715, ENSMUSG00000103012, Ndufc1, 5031434O11Rik, Maml3, Gm38000, Gm20750, 4933417G07Rik, Selenot, Erich6,
Siah2, 4930593A02Rik, P2ry12, Gm37589, P2ry1, ENSMUSG00000102564, Ssr3, ENSMUSG00000048916, Rsrc1, Gm25919, 4930402C01Rik, Il12a, ENSMUSG00000102677, Gm35584, 1110032F04Rik, Gm17641, Ppm1l, Gm24150, Gm3513, Fnip2, 4930589L23Rik, ENSMUSG00000087902, Gm26771, Mef2d, Cct3,
Tsacc, Mir7011, ENSMUSG00000104333, Gm23723, Gm43712, Gm16048, S100a8, Ivl, S100a10, Tuft1, ENSMUSG00000085250, Pi4kb, Mir7013, Ctss, Golph3l, Gm42671, Mtmr11, H3c15, Gm20633, ENSMUSG00000093507, Gm42743, Gm20628, H2bc18, ENSMUSG00000095260, ENSMUSG00000094812,
ENSMUSG00000074398, Gphr, Gja5, Prkab2, Notch2, Hmgcs2, Tbx15, Man1a2, Ppm1j, Rhoc, Wdr77, Atp5pb, Gm42890, Ovgp1, Kcna3, Gm12502, Atxn7l2, Sort1, Psrc1, Gm12522, Vcam1, Gm43542, Gm43158, Bcar3, Camk2d,
Gm43010, Alpk1, Fam241a, Pitx2, Gm43351, Cyp2u1, ENSMUSG00000097761, Slc9b2, Gm5281, ENSMUSG00000106439, Metap1, Tspan5, Gbp3, Kyat3, 4930519L02Rik, Lmo4, Clca4b, Ccn1, ENSMUSG00000097183, Syde2, Mcoln2, Gm43573, Adgrl2, Ptgfr, Gm43618,
ENSMUSG00000105698, St6galnac3, ENSMUSG00000058508, 1810013D15Rik, Cth, Depdc1a, Cfap418, ENSMUSG00000106355, ENSMUSG00000081884, Runx1t1, Manea, Epha7, Bach2os, Mob3b, Gm26084, Kif24, Nudt2, Sigmar1, Il11ra1, Vcp, ENSMUSG00000096974, Tdrd7, Foxe1, Anks6, Galnt12,
Nr4a3, ENSMUSG00000080850, Abca1, Mexis, Rad23b, Tmem245, Gng10, ENSMUSG00000073843, Zfp37, Col27a1, Tmem268, Tle1, C630043F03Rik, Ttc39b, Gm27046, Adamtsl1, Dmrta1, Tusc1, Foxd3, ENSMUSG00000092763, Gm12702, Ube2uos, Gm25124, 0610043K17Rik, Dhcr24,
Acot11, Gm12746, Cdcp2, Lrrc42, Ift25, 4933424M12Rik, Rnf11, Trabd2b, Foxe3, Gm12951, Gpbp1l1, Tesk2, ENSMUSG00000095676, ENSMUSG00000096280, Slc6a9, Ccdc24, Atp6v0b, Svbp, AU022252, Hivep3, Ctps1, Gm8439, Rims3, ENSMUSG00000080929, Mfsd2a,
ENSMUSG00000086443, Gm12900, Ndufs5, Rragc, Gm12905, Fhl3, Gm12915, Gm12931, Map7d1, Ago1, Zmym4, Dlgap3, Zfp362, Gm15906, Lck, ENSMUSG00000073753, 1700003M07Rik, Pum1, ENSMUSG00000095119, Sdc3, Tmem200b, Gm12992, Snora44, ENSMUSG00000064949, Sytl1,
Gpatch3, Gm29942, Dhdds, Cd52, Slc30a2, Man1c1, ENSMUSG00000086884, Id3, Rap1gap, Rap1gapos, ENSMUSG00000078519, Pink1, Pla2g2e, Padi1, Dnajc16, Gm13059, Fhad1os1, 4930455G09Rik, Zfp268, Gm21411, ENSMUSG00000081179, Plod1, 2510039O18Rik, ENSMUSG00000070572, Gm13071,
Gpr157, Ca6, Phf13, Nphp4, Gm20421, Pank4, Pex10, AW011738, Plekhn1, Samd11, ENSMUSG00000111895, Akap9, Rundc3b, Abcb1b, Gm5106, Tmem243, Elapor2, Gm15734, Magi2, Gsap, Gm43215, Fgl2, Srpk2, Galntl5, Kmt2c,
Gm43433, Gm43611, Rnf32, Lmbr1, ENSMUSG00000097561, Gm43386, Il6, Khk, Slc5a6, Cad, Gm43660, Ppp1cb, Ablim2, Wfs1, Evc2, Fbxl5, Gm43182, Qdpr, Pi4k2b, Pgcka1, Rell1, Gm43837, Gm3716, Gm42565, ENSMUSG00000093029,
Fam114a1, Mir574, ENSMUSG00000087748, Rfc1, ENSMUSG00000106768, Gm43323, Nsun7, Bend4, ENSMUSG00000097840, ENSMUSG00000106832, C330024D21Rik, Guf1, ENSMUSG00000107291, Gm43717, Sgcb, Gm43799, Kit, Kdr, Spmap2l, ENSMUSG00000106783, Mkrn1-ps1, Cxcl2, Scarb2, Tmem150c, ENSMUSG00000088742,
Gm19620, Cops4, ENSMUSG00000087786, Hpse, Aff1, Gm43333, Zfp951, Lrrc8b, Lrrc8d, Rps15a-ps5, Gm10359, Tgfbr3, Ephx4, Gm42902, Gm26692, ENSMUSG00000105421, Dipk1a, ENSMUSG00000104904, ENSMUSG00000106028, Crlf2, A430073D23Rik, Zfp932, ENSMUSG00000097863, Ankle2, ENSMUSG00000104970,
Galnt9, Mn1, ENSMUSG00000105376, Tpst2, Grk3, Gm43094, Ssh1, 4930401G09Rik, Gm13832, Gm43785, Gm43274, Plbd2, Drc10, Oas2, Oas3, Gm43069, Erp29, Gm15546, Rhof, Gm43409, Zcchc8, Hcar2, Mphosph9, Mtrfr, Gm37415,
Gm42838, Gm32585, Scarb1, Vkorc1l1, Ndufa12-ps, Galnt17, Gtf2ird1, Gm42882, ENSMUSG00000106691, Clip2, Mir7228, 9030607J07Rik, Gm43372, Hip1, Gm42731, Por, Orai2, Cux1, Myl10, Vgf, Serpine1, Srrt, Gm43012, Spacdr, Pilra,
Pilrb1, ENSMUSG00000106478, Pvrig, Fam20c, Pdgfa, 6330403L08Rik, Sun1, Chlsn, ENSMUSG00000093344, Foxk1, Tnrc18, ENSMUSG00000104836, Gm7291, ENSMUSG00000045345, Fam220a, Smim10l3, Bri3, Nptx2, Ptcd1, Cpsf4, Gm43625, Gm15739, Gpr12, Rasl11a, Flt3

Transcription factor: Fli1 (Fli1 proto-oncogene, ETS transcription factor)
